Organism: Mus musculus
Source: miEAA, miRTarBase mature

microRNAs (1):
- mmu-miR-136-5p

microRNA set: Ppp2r3a
